Organism: Xenopus tropicalis
Source: Alliance of Genome Resources disease annotations
Evidence codes: IEA electronic annotation

Associated genes (1):
- lck (LCK proto-oncogene, Src family tyrosine kinase): implicated via orthology, IEA based on LCK (Hsa)

Disease: immunodeficiency 22
A severe combined immunodeficiency characterized by severe combined immunodeficiency, selective CD4 lymphopenia, and lack of CD28 expression on CD8+ T cells that has material basis in homozygous or compound heterozygous mutation in the LCK gene on chromosome 1p35.2.
Identifier: DOID:0111937
Synonyms: IMD22; SCID due to LCK deficiency; SCID due to lymphocyte-specific protein tyrosine kinase deficiency; severe combined immunodeficiency due to LCK deficiency; severe combined immunodeficiency due to lymphocyte-specific protein tyrosine kinase deficiency
Parent terms: is a autosomal recessive disease; is a severe combined immunodeficiency
